Transcription factor: ZNF84 (zinc finger protein 84)
Species: Homo sapiens
Database: ChEA3 tissue library, ovary
Content: genes co-expressed with the factor in samples of this tissue

Co-expressed genes (300):
ZNF10, ERCC6L2, ZNF140, ZNF33A, STOX1, ZNF649, ZNF841, VPS54, SETX, USP34, ZNF254, ZNF268, TTC3, RESF1, ZNF184, ZNF518B, SF3B1, SBNO1, MAP9, CTD-3018O17.6, ZNF605, TTC21B, VEZF1, ZDHHC17, MED23,
ZNF33B, PIKFYVE, TTC12, ARID2, OSBPL8, SWT1, TRIM60P18, PCM1, ZNF107, CAND1, HCFC2, REV1, CEP135, EEA1, ZNF292, RALGAPA1, BLTP3B, ZNF709, ZNF350, CEP290, RAB3GAP2, PHIP, FGD4, ZC3H11A, IBTK,
CGGBP1, TAF1, ZBTB1, CTD-2666L21.1, CENPC, CEP97, DOP1A, LRRC39, ALMS1, SUDS3, OR4A19P, UBXN10, NR2C1, LRRIQ1, DNM1L, CLOCK, ZNF25, ZMYM2, BLTP1, PAXBP1, ZNF501, MGA, OR14J1, DYNC2H1, KTN1,
SMCHD1, ZNF138, GABPA, GOLGB1, CLTC, MIA3, GTF2I, ZMYM4, SCYL2, DNAJB14, ATM, SYNPR, KANSL1L, TRAPPC8, TSTD2, ZNF808, ZNF727, TRAPPC11, STAG1, DICER1, WASHC4, JMJD1C, PARP8, PTBP2, CRYBG3,
PHF3, ZNF117, USP47, TRMT1L, MIB1, ZNF680, SCAF8, ZFP3, ZNF229, ZNF443, SEPTIN14P19, ABI2, TP53BP1, FHIP2A, UFL1, TNKS, OR6V1, ARHGAP5, CIBAR1, RSBN1, ZNF451, RP11-382A20.3, TMEM207, MIER3, ZNF322,
CUL3, PAPOLG, VPS13A, CEP295, RP11-553D4.2, PDS5A, TMEM260, TRIP12, WDR35, THADA, CAPRIN2, ZNF763, MED13, FBXL4, PRKAR1A, AKAP11, ZNF177, AL592183.1, SPAST, NUP133, CNOT6L, ZNF160, ZNF512, FRYL, MFF,
BRWD1, SMARCAD1, ATAD2B, RLF, TCF12, RHOT1, ASCL3, CAPN7, MYO9A, RBAK, DOCK7, OR4E2, ZNF606, BRAP, RBM12B, RLIM, ZNF880, ZPBP2, RP11-927P21.9, H2AZP4, RP13-401N8.3, TOP2B, SHOC2, ARHGEF12, WAPL,
PGLYRP4, ZNF528, CFAP47, HECTD1, ZNF227, ZNF224, ZNF664, ATP6V0A4, ZNF879, BMPR2, CD300LD, CBX5, TET1, EBF2, OR5B3, KIDINS220, BIRC6, ZNF204P, RBM39, MON2, WFDC11, ASH1L, GTF2IP4, MCM9, HECTD2,
FRS2, ZC3H14, KIAA0232, WRN, HELZ, STXBP3, RPAP3, RUFY2, SPIN1, LRRC66, NAA35, AQR, CLDN18, DDX17, P2RY10, BMS1P22, CTD-2381F24.1, ROCK2, AKAP9, GDAP2, ZNF525, ZIK1, MYSM1, CTD-3018O17.5, TBK1,
SLC30A9, CDK17, ECPAS, AKAP10, DST, CREB1, ZFYVE9, TPP2, FNIP1, ELK4, WDFY3, CASD1, RNF38, DPRXP3, TIA1, TMEM196, NEDD1, RICTOR, PPM1A, SENP6, FNBP1L, ATF6, DMXL1, CCDC50, ZKSCAN8,
UBR1, KDM5B, RP11-927P21.8, OR7E116P, SPART, CTD-2014N11.2, PCF11, OR7E89P, GALNT1, SLK, BNIP3P24, SKIC3, BTBD10P1, ARFGEF1, HAPSTR1, ZBTB41, RP11-91J3.1, MORC3, AGTPBP1, ZNF441, ZSWIM5P1, KLF12, FOLH1, ZNF721, KLHL10,
MAP4K3, ANKRD45, CHD6, CD2AP, STAM2, RP11-629B11.4, VN1R76P, CEACAMP9, OR4A41P, C12orf56, THUMPD1, ZNF148, CARF, ZNF24, CRNKL1, CFAP97, TMTC3, ATRN, RP11-665E10.5, SPATA31D2P, ZNF493, RIF1, MRPS31, AC004987.9, FOXN2
